# regulation of translational initiation

Organism: Saccharomyces cerevisiae S288C
Source: Gene Ontology annotations
Aspect: biological process
Evidence codes: IBA biological aspect of ancestor; IDA direct assay; IEA electronic annotation; IGI genetic interaction; IMP mutant phenotype; IPI physical interaction; NAS non-traceable author statement

Any process that modulates the frequency, rate or extent of translational initiation.

Genes annotated directly (19):
- CDC33 (translation initiation factor eIF4E): involved in, NAS PMID:10409745
- FUN12 (translation initiation factor eIF5B): involved in, IMP PMID:12507428
- GCD1 (translation initiation factor eIF2B subunit gamma): involved in, IMP PMID:1986242; IMP PMID:2038327; IGI with GCN4 PMID:3516411; IMP PMID:3516411; 4 more
- GCD2 (translation initiation factor eIF2B subunit delta): involved in, IGI with GCN2 PMID:8164676; IDA PMID:8506384; NAS PMID:8506384; IGI with GCN3 PMID:8887689; 4 more
- GCD6 (translation initiation factor eIF2B catalytic subunit epsilon): involved in, IGI with GCN3 PMID:8336705; IPI with GCN3 PMID:8336705; IPI with GCD2 PMID:8336705; IPI with GCD1 PMID:8336705; 3 more
- GCD7 (translation initiation factor eIF2B subunit beta): involved in, IGI with GCN2 PMID:8164676; IDA PMID:8506384; NAS PMID:8506384; IGI with GCN3 PMID:8887689; 5 more
- GCN2 (serine/threonine-protein kinase GCN2): involved in, IDA PMID:1739968; IDA PMID:7934812
- GCN3 (translation initiation factor eIF2B subunit alpha): involved in, IMP PMID:8099443; IDA PMID:8506384; NAS PMID:8506384; IGI with GCD2 PMID:8887689; 5 more
- GLE1 (nucleoporin GLE1): involved in, IMP PMID:18724935
- MRX4 (Mrx4p): involved in, IMP PMID:40637229
- PAB1 (polyadenylate-binding protein): involved in, IDA PMID:10357826; IMP PMID:10357826
- PAT1 (deadenylation-dependent mRNA-decapping factor PAT1): involved in, IMP PMID:10779343
- TIF1 (translation initiation factor eIF4A): involved in, NAS PMID:10409745
- TIF2 (translation initiation factor eIF4A): involved in, NAS PMID:10409745
- TIF4631 (translation initiation factor eIF4G): involved in, NAS PMID:10409745
- TIF4632 (translation initiation factor eIF4G): involved in, NAS PMID:10409745
- TIF5 (translation initiation factor eIF5): involved in, IMP PMID:11331597; IDA PMID:22851688; IMP PMID:22851688
- YDL177C (uncharacterized protein): involved in, IBA
- YIH1 (Yih1p): involved in, IBA

Complexes and other annotated entities (3):
- Eukaryotic translation initiation factor 4F complex, variant TIF4631: involved in, NAS PMID:10409745
- Eukaryotic translation initiation factor 4F complex, variant TIF4632: involved in, NAS PMID:10409745
- Eukaryotic translation initiation factor 2B complex: involved in, NAS PMID:8506384

Further genes annotated to more specific terms (16):
AAT2, DBP1, DED1, DOM34, GCN1, GCN20, HBS1, MPT5, PET309, RPB4, RPB7, SBP1, SCD6, SMY2, STM1, SYH1

Identifier: GO:0006446
Parent terms: is a regulation of translation
Regulates: regulates translational initiation
Child terms with annotated genes: regulation of translational initiation in response to stress (5); negative regulation of translational initiation (9); positive regulation of translational initiation (9); regulation of mitochondrial translational initiation (1); regulation of cytoplasmic translational initiation (9)
